# TMEM37

Organism: Homo sapiens
Source: miEAA, NPInter mature

microRNAs (2):
- hsa-miR-1285-3p
- hsa-miR-612
